Organism: Mus musculus
Source: Mouse Genome Informatics, Mammalian Phenotype annotations of single-gene genotypes

Genes whose perturbation gives this phenotype (1):
- Ndufs4 (NADH:ubiquinone oxidoreductase core subunit S4): Ndufs4<tm1.1Rpa>/Ndufs4<tm1.1Rpa> PMID:22653057

Phenotype: abnormal cerebellum fastigial nucleus morphology
any structural anomaly of the most medial of the cerebellar nuclei; it receives its afferent input from Purkinje cells of the flocculonodular lobe and the vermis, and most of its efferent connections travel via the inferior cerebellar peduncle to the vestibular nuclei and to the medullary reticular formation
Identifier: MP:0009983
Synonyms: abnormal cerebellum roof nucleus morphology; abnormal cerebellum tectal nucleus morphology; abnormal medial cerebellar nucleus morphology
Parent terms: is a abnormal cerebellum deep nucleus morphology
